GO0019216 regulation of lipid metabolic process
Homo sapiens, miEAA, miRWalk GO mature

microRNAs (48):
hsa-miR-19a-3p, hsa-miR-149-5p, hsa-miR-484, hsa-miR-629-5p, hsa-miR-183-5p, hsa-miR-16-5p, hsa-miR-765, hsa-miR-766-3p, hsa-miR-296-3p, hsa-let-7d, hsa-miR-615-3p, hsa-miR-33a-5p, hsa-miR-34c-5p, hsa-miR-32-5p, hsa-miR-324-3p, hsa-miR-335-5p, hsa-let-7b-5p, hsa-miR-23b-3p, hsa-miR-192-5p, hsa-miR-1-3p, hsa-miR-130b-3p, hsa-miR-92b-3p, hsa-miR-23a-3p, hsa-miR-125b-5p, hsa-miR-9-5p,
hsa-miR-99b-5p, hsa-miR-378a-3p, hsa-miR-26b-5p, hsa-miR-191-5p, hsa-miR-19b-3p, hsa-miR-339-5p, hsa-miR-24-3p, hsa-miR-18a-3p, hsa-miR-197-3p, hsa-miR-449a, hsa-miR-34b-5p, hsa-miR-21-5p, hsa-miR-128-3p, hsa-miR-34a-5p, hsa-miR-103a-3p, hsa-miR-7-5p, hsa-miR-215-5p, hsa-miR-145-5p, hsa-miR-98-5p, hsa-let-7e-5p, hsa-miR-374b-5p, hsa-miR-186-5p, hsa-miR-124-3p
